SRCAP (Snf2 related CREBBP activator protein)
Homo sapiens, ChEA3, GTEx co-expression library

Content: the 300 genes whose expression follows the factor's most closely across GTEx samples

Co-expressed genes (300):
KMT2D SZT2 ILF3 ACIN1 ZNF384 GIGYF1 DGCR8 BRD2 SNRNP200 EP300 SRRM2 DIDO1 RALGAPB PCNX3 ARID1A EDC4 SETD1A UPF1 NUMA1 ZSWIM8 ANKHD1 NCOA5 PRPF8 SON HNRNPH1
TSC2 SF1 TUBGCP6 CRAMP1 U2AF2 CLK2 SEC24C NSD1 PTPN23 ATP13A1 TRRAP ZC3H11A PLXNB2 EWSR1 DDX39B KDM2A NFRKB CPSF7 LENG8 QRICH1 GBF1 DCTN6 EP400 BAZ2A SRSF6
GCN1 CNOT3 NXF1 STAG3L5P CREBBP ANAPC2 CDK13 NFATC2IP ZC3H4 ZNF335 WDR33 DDX56 SF3B1 CXXC1 BRPF1 BRD1 GOLGB1 PRR12 RHOT2 PPIL2 HCFC1 CCNL2 SNRNP27 PNN RBM39
SPPL2B GTF3C2 SRSF11 DDX23 DHX16 CHD4 CHD8 DDX5 ABCC10 UNK GAK KANSL1 SNRNP70 SREK1 UBA1 SH2B1 PIGO WDR73 PHRF1 ZNF202 MED23 PPP6R3 WDR6 NCOA6 PAN2
ZBTB40 NSUN5P1 MGA CDK5RAP3 INTS11 CRIPT PFDN1 SMPD4 CLCN7 ZNF655 SETD4 TXLNA AFG3L1P HUWE1 CUL9 THOC7 PDZD11 ADNP PRP4K PARP6 TMEM259 SFPQ FHIP2B CSNK1D SLTM
SEC16A SETD2 LTO1 GPBP1L1 AP3D1 MAML1 CAPN15 METTL17 PI4KB LRRC14 KMT5B CPSF1 UBTF ATF6B ZNF207 VAMP7 CCDC57 MDC1 STK36 POM121 POMP RBM6 CCAR2 DDX17 STRIP1
HNRNPM TMEM147-AS1 MBD6 RBX1 GORASP1 TRIM28 SECISBP2 ATXN2L SRSF5 QTMAN PFDN2 FCSK SNX3 BRAT1 GGA2 KDM5C KMT2C MAP2K1 EHMT1 UBN2 MEN1 VPS52 CABIN1 NEDD8 SUMO1
WDR90 METTL25B FBRSL1 SMARCD1 SETDB1 PRPF38B RAB5A ZSCAN25 VBP1 TAF1C IKBKB USP19 SDHAF4 SGSM3 PPP4R3A GOLGA2P5 METTL3 KHSRP ZNF662 GABARAPL2 TAF13 SNORA8 CFAP44 RAP2A DUS3L
RBM25 ZNF512B PILRB E4F1 CIRBP HNRNPA2B1 POLE4 RECQL5 CLASRP PCF11 PNISR MBD1 BLTP3B RNF11 RBM5 BIRC6 NKTR HNRNPA3 EMC4 ELMO3 PCGF3 TASOR2 PALM2AKAP2 SRRT CREBZF
TTC1 KRI1 BAHD1 PGBD2 CHERP HPF1 ANKRD11 RAB6A SGTB CDAN1 MCM3AP CENPT NUDT3 ZNF551 UVSSA VPS39 PIP4P2 TIA1 PIGX INTS1 RTEL1 ATG4B IFT140 ARL6IP5 SUPT6H
MC1R ZNF316 GTF2H5 LRRC41 PAK4 TARDBP POLR2M CIC HPS4 MMS19 BRPF3 FNBP4 SETD5 CAD TATDN3 WDR27 MTA1 PPP1R13B ZNF783 CTC1 FAAP100 WDR11 PFDN4 TAF4 PPP6R2
CNOT1 PTBP1 DUS1L TUBGCP2 EME2 SMARCC2 ETFRF1 DVL2 CTNND1 RBM26 KATNIP NAA40 RBBP6 KHDC4 DMAP1 PIDD1 MOGS EMC2 SPINT2 PRRC2B UBE2E2 LEMD2 SETX ARL8A MKS1
